Gene list: Glioma U-251 MG BTO:0002035 P001569
Species: Homo sapiens
Database: Enrichr library ProteomicsDB 2020
Set type: proteins with high abundance in a cell line or tissue by mass spectrometry
Resource: https://www.proteomicsdb.org/

Genes (359):
ABCB6, ABCC3, ABCD1, ABCG2, ACADVL, ACP6, ACSL3, ACTBL2, ADAM17, ADAT1, ADPGK, AGAP2, AGPS, AHDC1, AIFM1, ALCAM, ALDH18A1, ANKFY1, ANXA2, AP1S2, AP2B1, AP5B1, AP5S1, API5, ARHGAP39,
ARPC4, ATL3, ATP10D, ATP6AP1, ATP6AP2, AZI2, B3GLCT, B4GALT1, B4GALT5, B4GALT7, BARD1, BCOR, BICD1, BSG, C1QBP, C5orf15, CA9, CADM1, CALU, CANX, CASZ1, CBFA2T2, CCDC126, CCP110, CD276,
CD44, CDH2, CHN1, CHP1, CHPF2, CHST14, CIRSR, CKAP4, CLGN, CLSTN1, CNN3, CNP, CNRIP1, CNST, COL14A1, COL18A1, COL5A1, COL6A1, COL7A1, CRTAP, CRYAB, CS, CSPP1, CYB5R1, DCBLD2,
DDOST, DHCR24, DLG1, DNAJA4, DPYSL3, DPYSL4, DUT, ECE1, ECHS1, EDEM3, EDIL3, EFEMP1, EIF4A1, ELAPOR1, ELOVL1, ELOVL5, EMC3, ENAH, ENO1, ENO3, EPC1, EPHX1, EVI5, EXT2, FAAP100,
FABP7, FAM50A, FAM91A1, FAR1, FBXL18, FBXO11, FCER1G, FGF2, FKBP10, FKBP14, FKBP9, FLCN, FSCN1, G6PD, GALNT5, GANAB, GAPDH, GGH, GLRX3, GNB1, GNG10, GOLIM4, GOLM2, GOLT1B, GPD2,
GPI, GPX8, GSTM3, GTF2IRD1, HAT1, HEXB, HKDC1, HSD17B12, HSP90B1, HSPA13, HSPA9, HSPD1, HTRA2, HYOU1, IGF1R, IGSF3, IL6ST, INTS15, IPO13, IPO7, IQGAP1, ITGA3, ITGAV, ITGB8, ITM2B,
KATNAL2, KATNB1, KCTD14, KDM6A, KIAA1586, KIAA2013, KPNB1, KTN1, KXD1, LAMP2, LARP6, LATS1, LIN7C, LMTK2, LOXL2, LRP8, LRRC8A, LYST, MAN1B1, MAN2A1, MANSC1, MAP1B, MAPK15, MARCKS, MAST2,
MBOAT7, MCAM, MEST, MINPP1, MMP14, MMUT, MOXD1, MPDU1, MPP2, MSH5, MTRF1, MXRA7, MYO1C, NCAM1, NCEH1, NCSTN, NDEL1, NEDD4, NEO1, NF1, NF2, NFATC3, NONO, NPLOC4, NPTN,
NR2F2, NRP2, NT5DC2, NT5DC3, OAT, OPA1, P3H1, P3H4, P4HA1, P4HA2, P4HB, PADI2, PAM, PARP16, PCYOX1, PDE1C, PDGFRB, PDIA3, PDIA4, PEDS1, PEG10, PGK1, PGK2, PGM2L1, PGRMC1,
PHF12, PHF21A, PIGG, PIK3C2G, PIPOX, PIR, PKM, PLAU, PLOD1, PLOD2, PLS3, PLXNA2, PLXND1, POFUT1, POFUT2, POLDIP2, POLI, POMGNT1, POMK, POP1, POR, PPIB, PPIC, PPOX, PRAF2,
PSPH, PTGFRN, PTPMT1, PTPN9, PVR, PXDN, RAB10, RAB11A, RAB12, RAB14, RAB31, RAB32, RAB34, RAB5C, RAC1, RAI14, RANGRF, RAP2C, RCN1, RCN2, RDX, REST, RGL2, RPN1, RPP38,
RTN3, RTN4, SACS, SDF4, SEC11A, SEC22B, SELENOS, SENP6, SENP8, SERINC5, SERPINE1, SFPQ, SIK2, SLC16A2, SLC16A3, SLC1A5, SLC25A11, SLC25A6, SLC2A1, SLC35F2, SLC4A7, SMPD1, SMS, SND1, SNX14,
SORT1, SPARC, SPHK2, SREBF2, STARD13, STRA6, SYNE1, TBC1D8B, TBX3, TCHH, TENM3, TGFBI, THAP2, THUMPD2, TJP1, TKT, TMEM147, TMEM165, TMEM259, TMX3, TNC, TNFAIP2, TNRC18, TNRC6C, TOMM40,
TOR1A, TOR1B, TP53, TPBG, TPCN1, TRAM2, TRERF1, TRIM16, TRIM2, TRMT2B, TTC19, TTC21B, TTC31, TTYH3, TUBA4A, TUBB3, TXNDC5, TXNRD1, UAP1, UBA1, UBE4A, UGGT2, USP33, USP40, VCP,
VLDLR, VPS37B, XRCC5, XRCC6, YIPF2, ZBTB2, ZDHHC6, ZEB1, ZFYVE27
